Transcription factor: SIX3 (SIX homeobox 3)
Species: Homo sapiens
Database: ChEA3 tissue library, osteoblast
Content: genes co-expressed with the factor in samples of this tissue

Co-expressed genes (300):
TBR1, MTHFD2P1, HMGN1P14, LRTM1, PPM1N, RP11-93O17.2, HNF1B, AC004386.4, CDH19, MSI1, MINAR2, AC008686.1, FGF8, FFAR2, RP11-350G24.2, ELAVL3, GRIA4, DPP6, AC091493.1, ABC7-42418200C9.1, RPS3AP46, RP11-43P5.1, ADAMTS18, RPGRIP1, RP11-113I24.1,
OPRK1, GCM1, FOXB1, SLC25A48, SCUBE1, GRM3, FABP5P3, LILRB1, KLLN, UBTFL9, NOVA1, CELF4, ADRB1, CHST5, OR8B5P, EEF1A1P31, NMUR2, RP11-628J14.1, NIFKP4, FAM110D, CRB1, IFNL3P1, PSG2, EFR3B, AC073055.2,
CELF5, BCDIN3D, MTCO1P12, TEDDM1, ANKS1B, UTS2, GPR35, IL1RAPL1, CTD-2285G11.1, RP11-747H12.1, RP11-261B23.1, RP11-529A4.4, UBTFL11, RP1-253B10.1, CFL1P7, CTD-2309H9.4, GSTA11P, QTRT1P1, RP11-790I12.4, TRBV24OR9-2, ALG1L14P, APOOP4, ARF4P4, B4GALNT2P1, BNIP3P23,
CCNHP1, CFTRP1, CTD-2049O17.1, MRPS35P2, MTCYBP11, OR2L6P, OR2V1, OR5H7P, RBM48P1, RP11-210L7.1, RP11-265D20.1, RP11-342A23.1, RP11-585K6.2, RP11-856M7.7, AC063979.1, ASH2LP1, NDUFS5P2, OR13C5, RP11-325O24.1, RP11-440D17.2, CUBNP2, SPRR2A, DCDC2C, AC018512.1, IL36B,
OOSP1, CLEC19A, MEMO1P4, IL36RN, MORC1, PPFIA3, KCNA3, OOSP2, TRBV30, SPANXN3, RP13-977E11.1, CYLC1, MTATP6P31, OR4C15, RP11-131O15.2, GUCA1C, C3orf85, ADAMDEC1, AC018892.3, SEZ6, TFEC, RP11-383B24.3, AC009237.17, AC009238.7, DIRC1,
HTR2C, OR9I2P, RAB6D, AC009518.3, RP11-84O12.3, ABCB10P4, IMMP1LP2, SOX17, CNOT4P1, RP11-419M24.4, HSPD1P14, LRRN3, ATP8A2, RP11-364B14.3, FBXL16, TMPRSS11B, PGAM1P1, IL36A, PNLIPRP3, ZPR1P1, MIR9-1HG, CXCL9, RHOXF2B, CYP11B2, SIGLEC9,
MTHFD2P3, VDAC1P10, RP11-407A16.1, TRIM51HP, RP11-299H22.3, MTND4P5, SERPINA9, GPR85, CEACAMP10, NR3C2, MS4A2, MTCO3P24, RP11-329N22.2, RP1-34L19.1, VIPR1, RP11-93L14.1, SERPINB2, UBXN10, RAP1GAP, KCTD4, CEACAMP7, RP11-241F15.9, ANKRD34B, USP27X, SMCO3,
PAX5, SERPINA12, SLC22A9, SLC45A2, THEM7P, EPHX4, SLCO2B1, OR4A16, RP11-521D12.4, KLF2P3, RP11-564P9.1, FRG2MP, SOD1P2, AC073387.2, RPL17P12, HAO1, HCN4, SCG2, RP11-6F2.3, RP5-928E24.4, NOVA2, ODAPH, KRTAP2-4, RXFP3, RALA,
SUPT20HL2, NANOGP7, SOD1P3, P2RY13, AKR1C5P, PCDH17, CTD-2320J21.1, TM4SF19, TRIM45, RP1-97D16.1, LMO3, PCLO, MUC7, SULT1A1, GIPC2, RP5-964H19.2, LCP1, ENTHD1, NAP1L2, RPS6P21, KCNA2, DDX39BP2, KCNJ3, ASCL3, RP11-151H2.1,
KIF1A, CEACAMP11, RGS3, AICDA, CYB561A3, FTH1P6, RP11-109G23.1, AC139712.2, PGAM1P4, ZNF66, SIGLEC6, PHEX, RP11-178H8.3, NALF2, FCER2, OR13G1, PAK5, STOX2, SIGLEC18P, HORMAD2, GPRC5C, CTD-2028E8.1, SELENOT, NPM1P49, AC073135.7,
SEPTIN14P13, SEPTIN14P3, SEPT14P9, AC010731.4, PPP2R2C, MSX1, P2RY10, CDHR1, PCDHA13, CYCSP35, ZNF286B, MOSPD1, P2RY1, EIF3EP2, F11, BEX1, NETO1, CAMK2B, PANX2, H3C4, RP11-59E19.3, HS3ST2, ADAM21, CD3G, AC023347.2,
LYPD4, RSL24D1P9, ABCB10P3, COL6A6, TNIP3, SDK2, AC002429.5, POU3F4, RIPPLY3, NRK, RP11-72M10.4, CH17-248H7.2, AP1S1, HNRNPA3P12, SLC44A5, MPZL3, PNMA6A, DBX1, RPSAP34, B4GALNT1, CCRL2, HSF2BP, TBC1D7, GRM8, CDH10
